# GOBP_REGULATION_OF_T_HELPER_CELL_DIFFERENTIATION

Organism: Mus musculus
Source: MSigDB 2026.2.Mm, GO biological process

regulation of T-helper cell differentiation

Members (47):
Bcl6, Malt1, Ep300, Ripk2, Lgals1, Cd69, Anxa1, Ccr7, Jak3, Stat5a, Mir301, Il6, Irf1, Nfkbiz, Socs5, Smad7, Mir326, Tnfsf4, Tnfsf18, Hlx, Il27, Il2, Prkcz, Zbtb7b, Il4,
Il23a, Pf4, Il4ra, Zc3h12a, Loxl3, Ascl2, Foxp3, Nlrp3, Rc3h2, Gpr65, Tbx21, Shb, Brd4, Zfp35, Opa1, Ccl19, Brd2, Il18, Rc3h1, Ccr2, Rara, Nfkbid

Exact source: GO:0045622
